Organism: Gallus gallus
Source: Gene Ontology annotations
Aspect: cellular component
Evidence codes: IBA biological aspect of ancestor; IEA electronic annotation

Genes annotated directly (4):
- CABIN1 (calcineurin binding protein 1): part of, IEA
- HIRA (histone cell cycle regulator): part of, IBA; IEA
- UBN2 (ubinuclein 2): part of, IEA
- UBN1 (ubinuclein 1): part of, IEA

GO term: HIR complex
A protein complex proposed to be involved in replication-independent nucleosome assembly, by promoting histone deposition onto DNA. For example, in Saccharomyces, the complex contains Hir1p, Hir2p, Hir3p, and Hpc2p.
Identifier: GO:0000417
Synonyms: HIRA complex
Parent terms: is a protein-containing complex
